Transcription factor: ZNF597 (zinc finger protein 597)
Species: Homo sapiens
Database: TFLink, small- and large-scale evidence

Targets (688):
FSD1L, SOD2, H2BC26, RBCK1, FNTA, FBXO31, PLEK, TATDN3, FOSL1, CALM1, ATP6V0A2, FSCN1, THOC1, CCR1, TNFAIP8, PHIP, GPR160, CFAP20, NBN, IL7R, TLNRD1, PKM, H2BC4, ZKSCAN2, METTL21A,
MAPK14, GEM, ZBTB5, RBM39, MCCC2, TP53, ZNF692, CTSZ, TMEM229B, PDE8A, NELFB, POLR3H, TASL, SBNO2, BRWD1, NDUFB7, SLC39A13, ATXN2L, ZNRF1, TNFSF14, PPAN, H2AC25, SYT17, HEXIM2, BHLHE40,
RHOH, ZEB1, XPO6, GSTCD, FKBP10, IKZF1, PROKR1, VRTN, MAPKAP1, MARF1, RASSF4, LIPT1, CUL3, LCN10, AKAP13, ZSWIM5, PALM2AKAP2, POFUT3, RHEX, RAP2C, CDKL3, SNX8, JUN, SORL1, SMG9,
CFAP298-TCP10L, IDE, SMG6, CCL22, ATF7IP, ARHGAP45, KDM2B, ZFP36L1, MAP4K2, DIAPH1, TBL1X, SPRED1, IKZF2, POLR2E, UBALD2, TRAJ47, FAM167A, RND1, TENT4B, HOMER1, HDAC7, C20orf204, C16orf46, CR2, ZNF529,
HMGB1, ZNF417, SEMA7A, LRP6, IL4I1, FMNL1, CENPU, MEF2C, NFATC1, IL23R, KDM3A, KBTBD6, TNC, DENND4B, IGFLR1, TRIP12, PPCDC, SLC25A46, SLC2A5, BAZ1B, PTEN, ITGA4, SPATA4, ITGB7, SEPTIN9,
UTP6, H3C1, CEP83, EPB41L2, TSC1, H2AC11, BAIAP2L1, NCOA3, TESK2, CLASP1, DEDD, HNRNPA1, RRAD, CERS4, ASNS, APOBEC3H, NFKB1, LSM4, NIBAN3, CCDC57, RAB30, TET3, H2AC12, H2AC4, AKAP11,
BTBD19, CACNA1D, RNF167, TG, TNFSF4, SIPA1L1, THAP9, LAMTOR4, HORMAD2, APOLD1, UBB, TNFRSF10C, B2M, NMNAT1, ZNF581, OAS3, CASP8, PHF21A, CHD3, GEMIN6, ANAPC11, ZBED11, CDC42SE1, ODAD1, HIP1,
SP140, CARD8, TFAP4, PTPN6, LRRC32, ANP32E, NFKBIA, GPR55, ERC2, RUNX1, TTI2, DESI1, LSP1, CRK, TTLL4, TTC27, UBAC2, BNIP1, CLTC, TRIM69, REL, SH3GL1, SP100, CCDC88B, PNRC2,
IL27, PLCG2, TOB2, FAM135A, STAG3, FRA10AC1, RELA, PRPF40B, STRIP1, LMNA, RAPGEF1, SC5D, GPBP1, SRSF5, ABCD4, KLHL5, DDX31, TRAF4, PALD1, ZFYVE19, FYN, TNF, TNIP1, ACOXL, AIM2,
B4GALT6, GYS1, SSX2IP, SNX11, CYP51A1, TRIM31, CFLAR, NUP107, WRAP53, RSF1, H2BC18, LACTB, MTMR14, PFN1, CDK12, CD226, ANKRD33B, SSBP2, PLAU, PARP2, ADGRG1, MCFD2, NCF2, RNPS1, PARP8,
ARHGEF12, TBL2, NANOS3, NDE1, IST1, DNAJB4, SIRT1, RGS1, KSR1, ARSB, LRRCC1, TMEM248, LRIG1, ATXN1L, SBNO1, ENO1, STK10, CTNNB1, TLR1, TMEM237, ARHGAP31, STAR, PRKCH, GATAD2B, LCOR,
NDUFAF4, CXorf58, TNIP2, SELENOH, BAIAP2, DARS1, RPL11, ZFYVE26, RAD52, TLCD1, HSPA4L, MDM2, SRSF7, SMPD1, TFEB, PASK, OTUD5, CYS1, UNKL, SNAPC3, SHQ1, TAPBP, TOR1AIP1, NAV2, MCM7,
ZPBP2, POLI, LRG1, MGAT1, UBC, GSK3B, LGALS1, EEIG2, ZC3H7B, CCR7, EGLN2, UTP3, GSDMB, FCER2, IL32, SFT2D3, NRG4, NFKBID, ARHGAP26, ZNF773, CCDC107, MAP2K3, CYB561, CCDC77, POLD1,
MYCBP2, UPF2, NR3C1, GCA, CFAP73, WDR11, TAF6L, IRF5, RAI1, MYO1G, HILPDA, TPD52L2, CCDC88C, NAP1L1, ECE1, TVP23A, DUSP22, OGT, SLC25A11, BBC3, TEPSIN, MCL1, C12orf57, PIK3C2B, FBXO36,
KIF13A, ADGRD1, PAFAH2, RPL10A, PSMC3IP, NEK6, ATF4, MAML2, GABPB2, FAT2, NRG2, RFFL, HMG20A, PHF24, SEPTIN2, SMIM36, HELZ2, NUP188, DOK2, HECW2, PPP5D1P, CFAP298, SLC12A2, REV3L, C2orf92,
NTN1, CYB561A3, H4C1, NDUFS7, PLD3, RCOR1, CALM2, POLDIP3, PTK2, ENO3, NFKB2, BANK1, CREM, PPP1CC, ITGAL, KMT5B, PHC3, ZSCAN12, ZNF646, NINJ1, IKZF3, GFI1B, NSUN6, BCL2, CPPED1,
SKIL, NFKBIB, WNT10A, MMP9, CD37, ARL2BP, NFKBIZ, HYAL3, VPS37B, SLC35A4, NAA80, CCDC97, SYNGR2, PIGX, H2BC13, NFE2L2, LNPEP, TANK, PARP1, POLA2, TMEM243, MYO1C, TMEM18, TSC22D1, DCLRE1A,
NEK8, CCL5, SLC25A4, RBM17, TYW3, ALYREF, ADAR, COL1A1, FBXO48, MTMR9, ZMIZ1, MAP1LC3B, ASMTL, B3GNT7, HMGXB4, BIRC3, CD69, WTAP, FOXJ3, SIRT2, MOB3A, LCN15, G6PD, STAT1, ILF2,
LY86, TNFRSF9, PEAK1, GNB2, KREMEN2, APBB3, RPS6, IFT38, RC3H2, RAB14, SMG5, CAB39, CALM3, CLUH, DDHD1, MSI2, CCL15, ADARB2, AFF3, METTL15, ZNF3, GPD2, RAB4B, DOLK, ADAMTS13,
FAM110A, APLF, RGS9, ZBTB25, CCDC88A, SMPD4, ITGB1, H2AC7, USP32, CTBP1, GABARAP, VRK1, PDE4A, EP300, ANXA6, RIPOR2, USP49, ANP32B, DBF4B, DHRS13, PAXBP1, ATM, PRR12, ARL5B, KDM2A,
KDM5A, H2AC6, TCF7, RPS10-NUDT3, RELB, RABEP1, CASTOR3P, TNFAIP3, PLEKHA2, CD55, ZNF491, H1-5, ZNF221, CCNG2, ZNF668, ZC3H6, CREB1, ASTL, BRAF, TTC39A, HSPE1, AP4M1, NTRK1, CCNL1, ATXN1,
AGPAT3, H2BC12, ZNF670-ZNF695, DSCAML1, H2BC9, SYTL3, MRPL1, SLC66A2, SQSTM1, FOXP4, OXTR, IL16, DOCK2, EHBP1L1, BOD1L1, JPH4, PPFIBP2, PBX2, CD83, SHF, TRIM13, H2BC21, SECISBP2, RMI2, COA1,
MS4A1, CLCN2, HLA-DMA, AP1S3, RPS6KA1, DVL2, SS18, IRAG2, TACC1, FBXW11, MYEOV, THADA, ASXL1, ZNF185, UBE2B, HLA-DMB, SLC9A8, ISG20, ITGA1, CYP1B1, RAB20, LZIC, RILPL2, LRRC8A, SMAP2,
ERCC6L2, SLC22A23, KLLN, BLK, PATL2, CEP128, CNR1, TRNAU1AP, RPS2, H2AC20, USP53, HSPE1-MOB4, ZBTB1, PELO, HMSD, ZNF335, IVL, WNT1, FBXL5, KYAT1, ATP2C1, TIAL1, APOO, KDM5C, ZNF737,
SUN1, FBRS, HSP90AB1, EBI3, IFIH1, ATP6V0A1, CORO7, TMEM79, AKR1B15, GARNL3, LZTFL1, CD48, TICAM1, HSPD1, PSMA1, FCHO1, NEIL2, H2BC17, CD70, GATAD2A, PRKCD, H2BC15, ADNP, MAK, PDZD2,
REPS1, ALAS1, CD72, MREG, DUSP2, BATF3, ZNF827, ARHGAP21, INO80C, TRAJ7, LY9, BRD2, BCL9L, CD58, BCL6B, LMNB1, NOTCH1, QRICH1, RALGDS, LOXL3, PMS1, ACHE, GYPC, ZCCHC7, TSGA10,
RPS26, GABPB1, USPL1, RGS20, STX11, TAFAZZIN, ZC3H12C, CYBA, ZC3H12A, HERC4, CYREN, TECR, AP1G1, HUWE1, MTF2, CD36, PIGV, INTS12, SEC14L1, CRLF2, TMSB10, ZNF670, ARID2, UHRF1, GPR132,
CRIP1, SH3TC1, RPS10, RARA, CLEC2D, ORMDL1, HEXIM1, GINM1, NOL4L, SGPP2, TMOD1, LIMD2, ABCA6
